GO term: intestinal absorption
Species: Gallus gallus
Database: Gene Ontology annotations
Description: A process in which nutrients are taken up from the contents of the intestine.
Identifier: GO:0050892
Parent terms: is a digestive system process
Child terms with annotated genes: intestinal folate absorption (1); intestinal lipid absorption (10); intestinal hexose absorption (1); intestinal iron absorption (1)
Aspect: biological process
Evidence codes: IBA biological aspect of ancestor; IEA electronic annotation; TAS traceable author statement

Genes annotated directly (5):
- CD36 (CD36 molecule): involved in, IEA
- A0A8V1AKK7: involved in, IBA
- TJP2 (tight junction protein 2): involved in, IEA
- PCK1 (phosphoenolpyruvate carboxykinase 1): involved in, TAS PMID:14653465
- SLC35G1 (solute carrier family 35 member G1): involved in, IEA

Further genes annotated to more specific terms (12):
- OVOA (ovomucin subunit alpha)
- FABP2 (fatty acid binding protein 2)
- VIL1 (villin 1)
- A0A8V0ZRJ7
- HEPH (hephaestin)
- NPC1 (NPC intracellular cholesterol transporter 1)
- A0A8V1A3Y0
- FOLH1 (folate hydrolase 1)
- CEL (carboxyl ester lipase)
- LIMA1 (LIM domain and actin binding 1)
- UGCG (UDP-glucose ceramide glucosyltransferase)
- OVOB (ovomucin subunit beta)
